Organism: Danio rerio
Source: Gene Ontology annotations
Aspect: molecular function
Evidence codes: IEA electronic annotation

Genes annotated directly (1):
- zgc:153372 (zgc:153372): enables, IEA

GO term: arsenite methyltransferase activity
Catalysis of the reaction: S-adenosyl-L-methionine + arsenite = S-adenosyl-L-homocysteine + methylarsonate.
Identifier: GO:0030791
Parent terms: is a S-adenosylmethionine-dependent methyltransferase activity
